Organism: Macaca mulatta
Source: Gene Ontology annotations
Aspect: biological process
Evidence codes: IEA electronic annotation

Genes annotated directly (2):
- NMRK1 (nicotinamide riboside kinase 1): involved in, IEA
- NMRK2 (nicotinamide riboside kinase 2): involved in, IEA

GO term: nicotinate metabolic process
The chemical reactions and pathways involving nicotinate.
Identifier: GO:1901847
Synonyms: nicotinate metabolism
Parent terms: is a alkaloid metabolic process; is a monocarboxylic acid metabolic process; is a pyridine-containing compound metabolic process
